Organism: Bos taurus
Source: Gene Ontology annotations
Aspect: cellular component
Evidence codes: IBA biological aspect of ancestor; IEA electronic annotation

Genes annotated directly (3):
- RINT1 (RAD50 interactor 1): part of, IEA; IBA
- NBAS (NBAS subunit of NRZ tethering complex): part of, IBA
- ZW10 (zw10 kinetochore protein): part of, IEA

GO term: Dsl1/NZR complex
A multisubunit tethering complex, i.e. a protein complex involved in mediating the initial interaction between vesicles and the membranes with which they fuse, that is involved in trafficking from the Golgi apparatus to the ER. In Saccharomyces cerevisiae the Dsl1p complex contains Dsl1p, Tip20p, and Sec39p.
Identifier: GO:0070939
Synonyms: Dsl1p complex; NZR complex
Parent terms: is a vesicle tethering complex; is a endoplasmic reticulum protein-containing complex
